Set: Complex V deficiency
Species: Homo sapiens
Database: Enrichr library DisGeNET
Set type: genes associated with a disease
Resource: https://www.disgenet.org

Genes (9):
ATP5F1A, ATP5F1E, ATPAF1, ATPAF2, MT-ATP6, MT-ATP8, TIMM23, TIMM50, TMEM70
